Disease: Plasmacytoma
Species: Homo sapiens
Database: DisGeNET, all sources
UMLS: C0032131
Class: Neoplastic Process

Score 0.1 to 0.3 (3):
IL6 MYC PVT1

Score below 0.1, mostly text-mined (139):
- CD6 (CD6 molecule)
- BCL2 (BCL2 apoptosis regulator)
- CCND1 (cyclin D1)
- CDKN2A (cyclin dependent kinase inhibitor 2A)
- MYOM2 (myomesin 2)
- SDC1 (syndecan 1)
- SMUG1 (single-strand-selective monofunctional uracil-DNA glycosylase 1)
- BCL2L1 (BCL2 like 1)
- CD19 (CD19 molecule)
- CD79A (CD79a molecule)
- FANCD2 (FA complementation group D2)
- IGF1 (insulin like growth factor 1)
- IL2 (interleukin 2)
- IL6R (interleukin 6 receptor)
- PAX5 (paired box 5)
- PCNA (proliferating cell nuclear antigen)
- PTPRC (protein tyrosine phosphatase receptor type C)
- SOAT1 (sterol O-acyltransferase 1)
- TP53 (tumor protein p53)
- VEGFA (vascular endothelial growth factor A)
- BCL10 (BCL10 immune signaling adaptor)
- RTEL1 (regulator of telomere elongation helicase 1)
- H3P10 (H3 histone pseudogene 10)
- ABL1 (ABL proto-oncogene 1, non-receptor tyrosine kinase)
- AKT1 (AKT serine/threonine kinase 1)
- ALK (ALK receptor tyrosine kinase)
- ATM (ATM serine/threonine kinase)
- PRDM1 (PR/SET domain 1)
- CXCR5 (C-X-C motif chemokine receptor 5)
- BRAF (B-Raf proto-oncogene, serine/threonine kinase)
- BTK (Bruton tyrosine kinase)
- CAD (carbamoyl-phosphate synthetase 2, aspartate transcarbamylase, and dihydroorotase)
- CAT (catalase)
- MS4A1 (membrane spanning 4-domains A1)
- TNFRSF8 (TNF receptor superfamily member 8)
- CD38 (CD38 molecule)
- CDK4 (cyclin dependent kinase 4)
- CDKN2B (cyclin dependent kinase inhibitor 2B)
- CSF3 (colony stimulating factor 3)
- CSNK1A1 (casein kinase 1 alpha 1)
- DAP (death associated protein)
- DAPK1 (death associated protein kinase 1)
- DPP4 (dipeptidyl peptidase 4)
- EBF1 (EBF transcription factor 1)
- EEF1A2 (eukaryotic translation elongation factor 1 alpha 2)
- EPO (erythropoietin)
- EPOR (erythropoietin receptor)
- FGFR3 (fibroblast growth factor receptor 3)
- FKBP1A (FKBP prolyl isomerase 1A)
- FKBP1AP1 (FKBP prolyl isomerase 1A pseudogene 1)
- FKBP1AP2 (FKBP prolyl isomerase 1A pseudogene 2)
- FKBP1AP3 (FKBP prolyl isomerase 1A pseudogene 3)
- FKBP1AP4 (FKBP prolyl isomerase 1A pseudogene 4)
- FKBP2 (FKBP prolyl isomerase 2)
- FOXM1 (forkhead box M1)
- FLNC (filamin C)
- FN1 (fibronectin 1)
- GATA1 (GATA binding protein 1)
- GLS (glutaminase)
- GNA15 (G protein subunit alpha 15)
- ICAM1 (intercellular adhesion molecule 1)
- IFNA1 (interferon alpha 1)
- IFNA13 (interferon alpha 13)
- IGH (immunoglobulin heavy locus)
- IGHM (immunoglobulin heavy constant mu)
- IL1A (interleukin 1 alpha)
- IL1B (interleukin 1 beta)
- IL3 (interleukin 3)
- IL6ST (interleukin 6 cytokine family signal transducer)
- IL10 (interleukin 10)
- IL12RB2 (interleukin 12 receptor subunit beta 2)
- IRF4 (interferon regulatory factor 4)
- ITGAL (integrin subunit alpha L)
- ITGB2 (integrin subunit beta 2)
- KIT (KIT proto-oncogene, receptor tyrosine kinase)
- LAIR1 (leukocyte associated immunoglobulin like receptor 1)
- LPL (lipoprotein lipase)
- MBD1 (methyl-CpG binding domain protein 1)
- MCL1 (MCL1 apoptosis regulator, BCL2 family member)
- MGMT (O-6-methylguanine-DNA methyltransferase)
- CD99 (CD99 molecule (Xg blood group))
- MLH1 (mutL homolog 1)
- MMP8 (matrix metallopeptidase 8)
- MMP13 (matrix metallopeptidase 13)
- MTTP (microsomal triglyceride transfer protein)
- PCM1 (pericentriolar material 1)
- PCYT1A (phosphate cytidylyltransferase 1A, choline)
- PECAM1 (platelet and endothelial cell adhesion molecule 1)
- ABCB4 (ATP binding cassette subfamily B member 4)
- PIGA (phosphatidylinositol glycan anchor biosynthesis class A)
- POU2AF1 (POU class 2 homeobox associating factor 1)
- MAPK3 (mitogen-activated protein kinase 3)
- PSMB5 (proteasome 20S subunit beta 5)
- PTEN (phosphatase and tensin homolog)
- PTPN6 (protein tyrosine phosphatase non-receptor type 6)
- SHBG (sex hormone binding globulin)
- STAT1 (signal transducer and activator of transcription 1)
- STAT3 (signal transducer and activator of transcription 3)
- TRBV20OR9-2 (T cell receptor beta variable 20/OR9-2 (non-functional))
- TNF (tumor necrosis factor)
- XBP1 (X-box binding protein 1)
- MZF1 (myeloid zinc finger 1)
- NR0B2 (nuclear receptor subfamily 0 group B member 2)
- SOCS1 (suppressor of cytokine signaling 1)
- SOCS2 (suppressor of cytokine signaling 2)
- SELENBP1 (selenium binding protein 1)
- INA (internexin neuronal intermediate filament protein alpha)
- ATG5 (autophagy related 5)
- NAPSA (napsin A aspartic peptidase)
- NUAK1 (NUAK family kinase 1)
- TNFSF15 (TNF superfamily member 15)
- EBI3 (Epstein-Barr virus induced 3)
- MRPL28 (mitochondrial ribosomal protein L28)
- SUB1 (SUB1 regulator of transcription)
- SETBP1 (SET binding protein 1)
- FOXP1 (forkhead box P1)
- SGSM3 (small G protein signaling modulator 3)
- IGHV3OR16-7 (immunoglobulin heavy variable 3/OR16-7 (pseudogene))
- IGHV3-69-1 (immunoglobulin heavy variable 3-69-1 (pseudogene))
- NXT1 (nuclear transport factor 2 like export factor 1)
- TLR9 (toll like receptor 9)
- KRT20 (keratin 20)
- CCHCR1 (coiled-coil alpha-helical rod protein 1)
- PBK (PDZ binding kinase)
- AICDA (activation induced cytidine deaminase)
- ERVK-6 (endogenous retrovirus group K member 6, envelope)
- RTL10 (retrotransposon Gag like 10)
- DBA2 (Diamond-Blackfan anemia 2)
- IL23R (interleukin 23 receptor)
- BHLHA15 (basic helix-loop-helix family member a15)
- LOC390714
- MIR208A (microRNA 208a)
- CD24 (CD24 molecule)
- MIR1206 (microRNA 1206)
- LOC102723407 (immunoglobulin heavy variable 4-38-2-like)
- LOC102724971 (putative V-set and immunoglobulin domain-containing-like protein IGHV4OR15-8)
- LOC105379528
- ERVK-32 (endogenous retrovirus group K member 32, envelope)
- H3P9 (H3 histone pseudogene 9)
